Gene list: response to glucose
Species: Homo sapiens
Database: Harmonizome dataset GO Biological Process Annotations 2015
Description: Any process that results in a change in state or activity of a cell or an organism (in terms of movement, secretion, enzyme production, gene expression, etc.) as a result of a glucose stimulus. (Gene Ontology, GO_0009749)
Link: http://amigo.geneontology.org/amigo/term/GO:0009749
Set type: biological process

Genes (104):
GIP, APOA2, TRH, NR0B2, HNF1B, PTK2B, PKLR, TXN2, CYBA, XBP1, NR1H4, ENSA, GATA4, PRKACA, SREBF1, NCF2, SARM1, MAFA, BAD, TJP1, PCK2, PPP3CA, GLUL, VCAM1, GPX1,
GRIK5, VAMP2, ERN1, SRF, CMA1, PDK3, GPER1, RPS6KB1, SFTPC, EIF2B3, UCN3, ADIPOQ, ILDR2, STAR, PTPRN, APOM, APOC3, SELENOS, PDX1, NPTX1, RMI1, CPB2, TH, EIF2B4, TCF7L2,
SLC29A1, GIPR, GAS6, EGR1, NEUROD1, TGFB1, TGFBR2, PTEN, PAX6, SIN3A, PAX2, IRS2, SERPINF1, ZNF236, GJD3, EIF2B5, EIF2B1, FKBP1B, CDKN1B, CTSV, TXNIP, THBS1, ACVR1C, UCP2, COL6A2,
NKX2-2, SMAD2, GJB6, GPAM, ANGPT2, EIF2B2, LGALS1, SIDT2, NKX6-1, PRLH, PFKL, PFKFB2, RACK1, SLC30A8, AACS, GYS2, KCNJ11, GCK, SESN2, ICAM1, ACVR2B, GPLD1, CCN2, PPARD, HNF4A,
GJA1, CYP7A1, NOX4, SOX4
